Organism: Escherichia coli K-12
Source: Gene Ontology annotations
Aspect: biological process
Evidence codes: EXP inferred from experiment; NAS non-traceable author statement

Genes annotated directly (3):
- alsA (D-allose ABC transporter ATP binding subunit): acts upstream of or within, EXP PMID:9401019 | involved in, NAS PMID:9401019
- alsC (D-allose ABC transporter membrane subunit): acts upstream of or within, EXP PMID:9401019 | involved in, NAS PMID:9401019
- alsB (D-allose ABC transporter periplasmic binding protein): acts upstream of or within, EXP PMID:9401019 | involved in, NAS PMID:9401019

Complexes and other annotated entities (1):
- D-allose ABC transporter complex: involved in, NAS PMID:9401019

GO term: D-allose transmembrane transport
The process in which D-allose is transported across a lipid bilayer, from one side of a membrane to the other. Allose is an aldohexose similar to glucose, differing only in the configuration of the hydroxyl group of C-3.
Identifier: GO:0015754
Parent terms: is a hexose transmembrane transport
